Organism: Homo sapiens
Source: Enrichr library ProteomicsDB 2020
Set type: proteins with high abundance in a cell line or tissue by mass spectrometry
Resource: https://www.proteomicsdb.org/

Genes (366):
PHF12, PRPF4, RAD23B, EPC1, STAU2, SNRNP70, NUDCD2, FUCA1, DNAH17, EHD4, VKORC1, RHOG, SRRM1, VPS4B, IRF2, EPB41L2, NEDD1, IFI30, URI1, CHCHD2, LITAF, REXO4, PUDP, ZC3H6, IGHM,
BCL2, ACYP2, AZGP1, TMEM209, SLIT3, MCEE, WDR11, SP110, XPNPEP1, GEMIN4, WDR82, PSMA6, CASZ1, TCL1A, PLBD2, NUDT3, WAS, LRRC47, TIMCC, USP40, PNN, AAGAB, FBXO11, FNBP1, TAMM41,
RHOA, HIRIP3, MRPL54, DENND4C, ATF1, ABI3, AKR7A2, GRK2, LYSMD2, EXOG, BCOR, NMT1, DNASE2, NPC2, AHDC1, SUCLG2, ACSS1, E2F4, NAPA, CCDC124, PSMB9, ITGB8, NCBP2, BCL10, SNX14,
AGA, SOAT1, ELOVL5, IDH3B, STARD13, STK10, RASSF5, C2orf76, SCAMP4, UBR7, RRM2, PEX14, DDX19A, UBE2J1, SMAP1, PLXNA2, SAMD9, EXOSC2, DAD1, NUF2, FAAP100, SEC11C, VBP1, GHDC, BBC3,
EIF1AX, POLR2H, C1D, TNFSF13B, NDUFB7, MIEN1, RAB11B, PFDN2, RRAS2, CSPP1, ZBTB2, CYP7B1, AGRN, CNOT3, IRF4, PDCD2L, DDX3X, NDUFS2, ATP6V1F, RBM22, RPIA, ARMC8, MIX23, C7orf25, TBX3,
TMX3, IGHD, TTC21B, MRPL30, MSL1, SREK1, MTHFD1L, CDK5RAP3, NAA10, TRNT1, GATM, SLC30A7, RELB, FARSB, MRPS5, CAPN1, ACAT1, SAE1, LAPTM5, CIP2A, DCTN2, TAF3, XTBD1, MRPS12, DSC2,
AACS, EPN1, TCOF1, CHGB, LYST, PDE7A, VPS36, STEEP1, ATXN2L, CYTH1, SSBP3, RDX, CAPN11, PPCS, UCK2, GUF1, PTGES2, DDX54, SERF2, CCDC167, ADSL, EMC7, NUP153, TBL2, CELF2,
UBL5, SREBF2, GPS1, MRPL19, STAP1, PRPF31, CADM3, HTATSF1, PDHA1, AFP, LARP6, EXOSC6, TGOLN2, CBFA2T2, CD79B, YIPF4, SPN, TBCB, PALS2, DCPS, IRF7, SPCS3, NSA2, CCDC50, GPKOW,
PPHLN1, SEMA7A, GTF2IRD1, LMTK2, DENND1C, RTEL1, KIF5A, PPP1R18, IK, UQCRH, PGGT1B, NDUFB6, PMPCB, NME7, ZC3H18, ARL6IP6, UBE2M, TIMM9, RBM14, HERC5, CD48, MANSC1, POLR1F, USP16, PHF21A,
LGALS9, SNRNP40, ARHGAP39, DOCK8, TAPBPL, BRF1, DDX24, NMI, CCR7, FCER1G, FIS1, AHSA1, TNFSF9, CTSS, NCOA5, PDCL3, SOS1, BARD1, DPP3, SNX2, HACL1, TARDBP, GSPT1, STAT2, SERPINB9,
ZRANB2, OSGEP, DHX15, RGL2, RAD9A, PMF1, TMA16, OCIAD1, NCF4, ABCF3, LATS1, WIPF1, KDM6A, TMEM11, ATP8B3, CDC37, TRERF1, GBP1, SEC24A, NME6, KYAT1, BLNK, COL6A6, TRMT1L, GMPPA,
RAB35, TRPC1, PTPN1, NDEL1, FLII, MYCBP, PRRC1, APOL2, IFIH1, WAPL, ELMO1, VAMP8, SAMSN1, CCR10, PFAS, HAUS1, ERGIC3, CC2D1B, MAP2K2, REST, CCDC117, POLD3, KMO, DNAJA2, DYNLL1,
SSNA1, REEP5, ALDH16A1, PSMA7, TFG, ENTPD1, UBTF, TRADD, SELENOK, PCYT1A, SSR3, EXOSC8, POLR2E, SLAMF6, RBMX2, SEMA4D, PRKRA, CAPRIN1, DOK1, SLC16A1, VPS16, FAM124A, APBB1IP, HGF, CTPS1,
CLEC16A, TNRC6C, TSFM, RRP15, RELA, SAP18, MT-ND2, MYH11, ATAD3B, VRK2, SENP6, CHMP5, FTO, NT5DC1, PSMD12, IDI1, KTN1, CIBAR2, COPB2, SF3B4, BRD2, RHBDD2, TPCN1, HMGCL, NOP2,
VPS29, CPNE1, TRAPPC3, CACNG6, SIK2, ZNF438, DENR, AARSD1, CRELD2, POLI, EIF2A, APOBEC3G, EVI5, USP15, ADAT1, TNRC18

Gene list: Lymphoblastoid BTO:0000773 X126.126 HM19.GM12878
